Organism: Drosophila melanogaster
Source: FlyBase phenotype annotations (phenotypic class, or the anatomical structure affected)
Aspect: phenotypic class

Genes whose perturbation gives this phenotype (196):
- mEFG1: mEFG1<II032> (recessive, somatic clone) PMID:21364917; mEFG1<BA18> (recessive, somatic clone) PMID:21364917; mEFG1<GA25> (recessive, somatic clone) PMID:21364917; 1 more
- dwg: dwg<7> (germline clone) PMID:2499512
- bon: bon<21B> (recessive, somatic clone) PMID:11336699
- l(1)11Dc: l(1)11Dc<1> (germline clone) PMID:2499512
- vari: vari<2L3215> (somatic clone) PMID:17603107; vari<2L1623> (somatic clone) PMID:17603107
- vnc: vnc<BDk> (recessive, somatic clone) PMID:20882681
- CG11857: Rer1<KO> (larval stage, somatic clone) PMID:38408084
- Delta: Delta<ΔICD-HA> (somatic clone) PMID:40050848; Delta<9P> (somatic clone) PMID:6443124
- l(1)20Cb: l(1)20Cb<2> (germline clone) PMID:2499511
- l(2)gl: l(2)gl<4> (somatic clone) PMID:20374622; l(2)gl<4> (somatic clone - Minute background) PMID:23708122
- l(1)11Da: l(1)11Da<1> (germline clone) PMID:2499512
- l(1)3Bd: l(1)3Bd<2> (germline clone) PMID:2499512
- hyx: hyx<1> (somatic clone) PMID:16630820; hyx<2> (somatic clone) PMID:16630820
- l(1)dd10: l(1)dd10<1> (germline clone) PMID:2499512
- snama: snama<PX1> (somatic clone) PMID:16547096
- l(3)F19: l(3)F19<1> (somatic clone) PMID:108154
- l(1)CL: l(1)CL<8.7> (somatic clone) PMID:17258190
- l(1)2Br: l(1)2Br<1> (germline clone) PMID:2499512
- l(1)10Bm: l(1)10Bm<1> (germline clone) PMID:2499512
- l(3)F23: l(3)F23<1> (somatic clone) PMID:108154
- feo: feo<EA86> (germline clone) PMID:2499512
- l(1)10Bb: l(1)10Bb<4> (germline clone) PMID:2499512
- l(1)7Dd: l(1)7Dd<4> (germline clone) PMID:2499512
- cora: cora<4> (partially, recessive, somatic clone) PMID:11560899
- RpS12 (Ribosomal protein S12): RpS12<s2783> (larval stage, somatic clone) PMID:29316439
- mul: mul<EF406> (germline clone) PMID:2499512
- lin: lin<G2> (larval stage, somatic clone) PMID:39137945
- l(1)dd11: l(1)dd11<1> (germline clone) PMID:2499512
- l(1)3Bc: l(1)3Bc<2> (germline clone) PMID:2499512
- CG6066: Nkap<1> (larval stage, somatic clone) PMID:38059855
- sph: sph<5> (germline clone) PMID:2499511; sph<5> (germline clone) PMID:2499512; sph<6> (germline clone) PMID:2499511
- l(1)10Ea: l(1)10Ea<4> (germline clone) PMID:2499512
- MED19: MED19<2> (somatic clone) PMID:24786462
- eEF1gamma: eEF1γ<A70> (recessive, somatic clone) PMID:19841092
- Aos1: Aos1<c06048> (somatic clone - Minute background, third instar larval stage) PMID:22745316; Aos1<c06048> (somatic clone, third instar larval stage) PMID:22745316
- l(1)3Da: l(1)3Da<5> (germline clone) PMID:2499512
- l(1)10Eb: l(1)10Eb<1> (germline clone) PMID:2499512
- Chc: Chc<1> (cell autonomous, germline clone) PMID:8375651; Chc<3> (cell autonomous, germline clone) PMID:8375651; Chc<2> (cell autonomous, germline clone) PMID:8375651
- ct: ct<kf-3> (germline clone) PMID:2499512
- esg: esg<Δ> (somatic clone, spermatogenesis) PMID:38987866
- alpha-Cat: α-Cat<1> (somatic clone, third instar larval stage) PMID:22266901
- hrg: hrg<PAP45> (germline clone) PMID:12456666; hrg<PAP12> (germline clone) PMID:12456666; hrg<PAP21> (germline clone) PMID:12456666
- l(1)11Fb: l(1)11Fb<2> (germline clone) PMID:2499512
- dom: dom<k08108> (somatic clone) PMID:11262242; dom<14> (somatic clone) PMID:11262242; dom<3> (somatic clone) PMID:11262242
- Orct2: Orct2<R107> (somatic clone) PMID:16774996
- Rab1: Rab1<S073714> PMID:12149455
- npr3: npr3<1> (germline clone) PMID:2499512
- sno: sno<unspecified> (somatic clone) PMID:12230979
- SCCRO: SCCRO<J34> (adult stage, somatic clone) PMID:26792857
- eRF1: eRF1<unspecified> (somatic clone) PMID:15744048
- l(1)7Ed: l(1)7Ed<1> (germline clone) PMID:2499512
- l(1)7Dk: l(1)7Dk<8> (germline clone) PMID:2499512
- ptc: ptc<S2> (somatic clone) PMID:22677792
- l(1)dd3: l(1)dd3<1> (germline clone) PMID:2499512
- l(1)11Ed: l(1)11Ed<1> (germline clone) PMID:2499512
- 2L0058: 2L0058<2L0058> (somatic clone) PMID:17603107
- swm: swm<F14> (somatic clone) PMID:18245841; swm<F15> (somatic clone) PMID:18245841; swm<F4> (somatic clone) PMID:18245841; 1 more
- arr (arrow): arr<unspecified> (partially, recessive, somatic clone) PMID:11029006
- sktl: sktl<Δ15> (adult stage, somatic clone) PMID:9832529
- crn: crn<4> (germline clone) PMID:2499512
- soz: soz<1> (germline clone) PMID:2499512; soz<2> (germline clone) PMID:2499511; soz<1> (germline clone) PMID:2499511
- Dhc64C: Dhc64C<6-10> (somatic clone) PMID:17360970; Dhc64C<4-19> (somatic clone) PMID:8849893
- mus105: mus105<A1> (germline clone) PMID:2499512
- lfl: lfl<8> (germline clone) PMID:2499511; lfl<8> (germline clone) PMID:2499512; lfl<1> (germline clone) PMID:2499511; 1 more
- tko: tko<1> (germline clone) PMID:2499512
- dachs: dachs<210> (somatic clone) PMID:15342474
- His2Av: His2Av<KO> (somatic clone)
- shrb: shrb<4> (somatic clone, third instar larval stage) PMID:31412999
- l(1)air7: l(1)air7<7> (germline clone) PMID:2499512
- Fkbp14: Fkbp14<D58> (larval stage, somatic clone) PMID:23318643
- l(3)cl-R3: l(3)cl-R3<1> (somatic clone) PMID:14592975; l(3)cl-R3<1> (somatic clone) PMID:10648243
- M(2)56F: M(2)56F<H> (somatic clone) PMID:25613379
- RpS3: RpS3<Plac92> (somatic clone) PMID:25613379; RpS3<unspecified> (recessive) PMID:18245325
- su(f): su(f)<6> (germline clone) PMID:2499511; su(f)<26> (germline clone) PMID:2499511; su(f)<2> (germline clone) PMID:2499511; 1 more
- AIF: AIF<e04281> (adult stage, cell autonomous, somatic clone - tissue specific) PMID:41438600
- l(1)2Ea: l(1)2Ea<3> (germline clone) PMID:2499512
- psidin: psidin<85D1> (adult stage, somatic clone) PMID:32559195; psidin<55D4> (adult stage, somatic clone) PMID:32559195
- Tlk: Tlk<Δ14> (somatic clone) PMID:14561777
- kay: kay<1> (somatic clone) PMID:11410534
- l(1)11Fa: l(1)11Fa<1> (germline clone) PMID:2499512
- Ddx56: Ddx56<19Ff-6> (germline clone) PMID:2499511; Ddx56<19Ff-7> (germline clone) PMID:2499511; Ddx56<19Ff-2> (germline clone) PMID:2499512; 1 more
- aPKC: aPKC<k06403> (somatic clone) PMID:27074039; aPKC<k06403> (first instar larval stage, somatic clone) PMID:22223679
- wds: wds<6> (germline clone) PMID:2499512
- ox: ox<107-2> (recessive, somatic clone) PMID:11102369
- E(smoDN)B-right: E(smoDN)B-right<unspecified> (somatic clone) PMID:15744048
- l(1)7Dg: l(1)7Dg<1> (germline clone) PMID:2499512
- mxc (multi sex combs): mxc<22a-6> (cell autonomous, somatic clone) PMID:9691040
- l(1)2Ac: l(1)2Ac<1> (germline clone) PMID:2499512
- Cul4 (Cullin 4): Cul4<unspecified> (somatic clone) PMID:15976174
- Gli: Gli<dv3> (somatic clone) PMID:15501220
- mRpL55: mRpL55<tmb13> (pupal stage, somatic clone) PMID:15894314
- M(smoDN)K: M(smoDN)K<unspecified> (somatic clone) PMID:15744048
- l(1)18Fa: l(1)18Fa<2> (germline clone) PMID:2499512
- Dg: Dg<O86> (P-stage, somatic clone) PMID:39226305
- l(1)10Ci: l(1)10Ci<1> (germline clone) PMID:2499512
- dpn (deadpan): dpn<6> (germline clone) PMID:8601486
- Taf8: Taf8<2270> (somatic clone) PMID:11134347
- l(1)10Fj: l(1)10Fj<1> (germline clone) PMID:2499512
- kz: kz<31> (germline clone) PMID:2499512
- EMC2A (ER membrane protein complex subunit 2A): EMC2A<1> (adult stage, somatic clone) PMID:31263175
- RpS17: RpS17<unspecified> (somatic clone) PMID:19118542
- l(1)2Fc: l(1)2Fc<2> (germline clone) PMID:2499512
- da: da<10> (larval stage, somatic clone) PMID:39041866
- l(1)10Aj: l(1)10Aj<1> (germline clone) PMID:2499512
- l(1)2Fd: l(1)2Fd<1> (germline clone) PMID:2499512
- l(1)1Dc: l(1)1Dc<7> (germline clone) PMID:2499512
- SREBP: SREBP<189> (germline clone) PMID:25802149
- puc: puc<1> (somatic clone) PMID:16079158; puc<A251.1F3> (somatic clone) PMID:16079158
- dbe: dbe<D102> (recessive, somatic clone) PMID:11359931; dbe<k05428> (recessive, somatic clone) PMID:11359931
- ttk: ttk<804> (somatic clone) PMID:14608664
- l(1)19Ed: l(1)19Ed<2> (germline clone) PMID:2499511; l(1)19Ed<19> (germline clone) PMID:2499511
- Syb: Syb<25-77> (recessive, somatic clone) PMID:12364587; Syb<21-15> (recessive, somatic clone) PMID:12364587; Syb<144> (recessive, somatic clone) PMID:12364587
- DCAF12: DCAF12<UAS.cHa> (adult stage, somatic clone) PMID:26972874
- emc: emc<E12> (somatic clone) PMID:28305428; emc<9> (somatic clone) PMID:28305428
- Ns3: Ns3<A60> (germline clone) PMID:2499512
- ecd: ecd<l(3)23> (recessive, somatic clone) PMID:24722212
- E(smoDN)M: E(smoDN)M<unspecified> (somatic clone) PMID:15744048
- Rcc1: Rcc1<unspecified> (somatic clone) PMID:15136144
- Doa (Darkener of apricot): Doa<3B> (recessive, somatic clone) PMID:11014821; Doa<9> (recessive, somatic clone) PMID:11014821
- Snr1: Snr1<R3> (recessive, somatic clone) PMID:12645932
- Trs20: Trs20<unspecified> (somatic clone) PMID:15744048
- l(3)F31: l(3)F31<1> (cell autonomous, somatic clone) PMID:108154
- l(1)7Df: l(1)7Df<4> (germline clone) PMID:2499512
- eIF1A: eIF1A<unspecified> (somatic clone) PMID:15744048
- l(1)VE807: l(1)VE807<1> (germline clone) PMID:2499512
- Mad: Mad<B1> (recessive, somatic clone) PMID:15708556
- l(1)10Ai: l(1)10Ai<1> (germline clone) PMID:2499512
- Pi4KIIIalpha (Phosphatidylinositol 4-kinase III alpha): Pi4KIIIα<13> (germline clone) PMID:2499512
- l(1)8Ab: l(1)8Ab<2> (germline clone) PMID:2499512
- crt (crumpled tips): crt<2> (germline clone) PMID:2499512
- l(1)3Ag: l(1)3Ag<3> (germline clone) PMID:2499512
- l(1)1Eb: l(1)1Eb<4> (germline clone) PMID:2499512
- crm: crm<7> (germline clone) PMID:2499512
- E(spl)m8-HLH: E(spl)m8-HLH<rv2> (somatic clone) PMID:6443124
- cpa: cpa<107E> (partially, somatic clone) PMID:16887822; cpa<43D> (partially, somatic clone) PMID:16887822; cpa<69E> (partially, somatic clone) PMID:16887822
- Rpn6: Rpn6<2F> (recessive, somatic clone) PMID:12426099
- Sec5: Sec5<E10> (somatic clone, heat sensitive) PMID:16224820; Sec5<E10> (recessive, somatic clone) PMID:12575951; Sec5<E13> (recessive, somatic clone) PMID:12575951
- mTor: mTor<ΔP> (somatic clone) PMID:26812014
- Uba1: Uba1<H33> (somatic clone, heat sensitive) PMID:18045837; Uba1<D6> (somatic clone, heat sensitive) PMID:18045837
- pic: pic<PL12c> (somatic clone) PMID:26972874
- Egfr: Egfr<f11> (partially, somatic clone) PMID:1980740; Egfr<f24> (partially, somatic clone) PMID:1980740
- lawc: lawc<EF520> (germline clone) PMID:2499512
- MED17: MED17<s2956> (somatic clone) PMID:11090137
- fry: fry<1> (adult stage, somatic clone - tissue specific) PMID:38479391; fry<F2746S.RMCE> (adult stage, somatic clone - tissue specific) PMID:38479391; fry<F2746S.PE> (adult stage, somatic clone - tissue specific) PMID:38479391
- l(1)3Bf: l(1)3Bf<5> (germline clone) PMID:2499512
- l(1)6Da: l(1)6Da<1> (germline clone) PMID:2499512
- scrib: scrib<1> (somatic clone) PMID:14592975; scrib<1> (somatic clone) PMID:20072127
- l(1)7Eb: l(1)7Eb<5> (germline clone) PMID:2499512
- ACC: Acc<1> (germline clone, oogenesis) PMID:41309601
- Apc: Apc<Q8> (adult stage) PMID:22028028
- l(1)7Cg: l(1)7Cg<1> (germline clone) PMID:2499512
- Npc1b: Npc1b<EC242> (germline clone) PMID:2499511; Npc1b<151> (germline clone) PMID:2499511
- Ns2: Ns2<108> (recessive, somatic clone) PMID:20944412; Ns2<51> (recessive, somatic clone) PMID:20944412
- EMC4: EMC4<1> (adult stage, somatic clone) PMID:31263175
- fs(1)h: fs(1)h<h3> (germline clone) PMID:2499512
- l(1)2Bk: l(1)2Bk<1> (germline clone) PMID:2499512
- Arp1: Arp1<1> (somatic clone) PMID:17360970
- slmb: slmb<26> (somatic clone) PMID:10781936
- wcy: wcy<A> (somatic clone) PMID:26812014
- dsl: dsl<3> (germline clone) PMID:2499512; dsl<1> (germline clone) PMID:2499512
- ncm: ncm<2a1> (recessive, somatic clone) PMID:15998720; ncm<2a2> (recessive, somatic clone) PMID:15998720
- l(1)1Ad: l(1)1Ad<4> (germline clone) PMID:2499512
- Uba2: Uba2<N2> (somatic clone, third instar larval stage) PMID:22745316
- mst: mst<2> (germline clone) PMID:2499511; mst<2> (germline clone) PMID:2499512; mst<3> (germline clone) PMID:2499511; 1 more
- Hsp60A: Hsp60A<DA514> (germline clone) PMID:6479445
- l(1)1Ea: l(1)1Ea<1> (germline clone) PMID:2499512
- MED6: MED6<26> (somatic clone) PMID:11438678
- l(1)2Bn: l(1)2Bn<5> (germline clone) PMID:2499512
- l(1)10Cc: l(1)10Cc<2> (germline clone) PMID:2499512
- l(1)2Da: l(1)2Da<2> (germline clone) PMID:2499512
- l(1)VA335: l(1)VA335<1> (germline clone) PMID:2499512
- Rab11: Rab11<EP3017> (recessive, somatic clone) PMID:15728675
- Taf6: Taf6<XS-922> (recessive, somatic clone) PMID:11564865
- mi: mi<ΔEY22> (somatic clone) PMID:19723762
- l(2)gd1: l(2)gd1<d7> (somatic clone) PMID:12648493
- Tnpo: Tnpo<Δ11> (adult stage, somatic clone - tissue specific) PMID:34314705
- l(1)1Fc: l(1)1Fc<6> (germline clone) PMID:2499512
- E(smoDN)A: E(smoDN)A<unspecified> (somatic clone) PMID:15744048
- l(1)10Fi: l(1)10Fi<1> (germline clone) PMID:2499512
- l(3)F13: l(3)F13<1> (somatic clone) PMID:108154
- lgs: lgs<20F> (cell autonomous, somatic clone) PMID:11955446
- ebi: ebi<E4> (larval stage, somatic clone) PMID:22041576; ebi<E90> (larval stage, somatic clone) PMID:22041576; ebi<2g2> (larval stage, somatic clone) PMID:22041576; 1 more
- tkv: tkv<7> (somatic clone) PMID:11861483; tkv<4> (recessive, somatic clone) PMID:10678169; tkv<4> (recessive, somatic clone) PMID:15708556
- l(1)7Fd: l(1)7Fd<3> (germline clone) PMID:2499512
- yki: yki<Δ.w> (somatic clone) PMID:16923395
- Polr2A: Polr2A<108> (germline clone) PMID:6479445; Polr2A<ts> (somatic clone) PMID:6819424
- Ras85D: Ras85D<ΔC40B> (germline clone, oogenesis) PMID:39029459
- l(1)11Eb: l(1)11Eb<7> (germline clone) PMID:2499512
- BRWD3: BRWD3<s5349> (somatic clone) PMID:25666827
- Mcm2: Mcm2<rL074> (somatic clone, third instar larval stage) PMID:7622035
- fdl: fdl<P> (somatic clone) PMID:23624514
- ogre: ogre<1> (germline clone, larval stage) PMID:2499512
- fliK: fliK<8> (germline clone) PMID:2499512
- l(1)1Fb: l(1)1Fb<2> (germline clone) PMID:2499512
- scny: scny<GS13655> (recessive, somatic clone) PMID:19217892
- Nhe2 (Na[+]/H[+] hydrogen exchanger 2): Nhe2<1> (recessive, somatic clone) PMID:19234454

Phenotype: cell lethal
A phenotype that is a failure of mutant cells to survive.
Identifier: FBcv:0000353
Parent terms: is a phenotype
